microRNA set: 9+0 non-motile cilium (GO:0097731)
Species: Homo sapiens
Database: miEAA, GO Annotations indirect mature

microRNAs (200):
hsa-miR-1182, hsa-miR-1193, hsa-miR-1206, hsa-miR-1236-3p, hsa-miR-1250-3p, hsa-miR-1261, hsa-miR-1264, hsa-miR-1266-5p, hsa-miR-1277-5p, hsa-miR-128-3p, hsa-miR-130a-5p, hsa-miR-130b-3p, hsa-miR-1323, hsa-miR-140-3p, hsa-miR-142-3p, hsa-miR-143-3p, hsa-miR-148a-3p, hsa-miR-148a-5p, hsa-miR-15a-5p, hsa-miR-15b-5p, hsa-miR-16-5p, hsa-miR-181a-2-3p, hsa-miR-185-5p, hsa-miR-186-5p, hsa-miR-190a-3p,
hsa-miR-192-3p, hsa-miR-194-3p, hsa-miR-195-5p, hsa-miR-197-3p, hsa-miR-19b-3p, hsa-miR-200a-5p, hsa-miR-200b-5p, hsa-miR-204-5p, hsa-miR-205-5p, hsa-miR-20a-5p, hsa-miR-211-5p, hsa-miR-2116-5p, hsa-miR-216a-3p, hsa-miR-23a-3p, hsa-miR-23b-3p, hsa-miR-23c, hsa-miR-24-3p, hsa-miR-2467-3p, hsa-miR-27a-3p, hsa-miR-27b-3p, hsa-miR-297, hsa-miR-302f, hsa-miR-3120-3p, hsa-miR-3125, hsa-miR-3129-3p,
hsa-miR-3133, hsa-miR-3134, hsa-miR-3152-5p, hsa-miR-3189-5p, hsa-miR-329-3p, hsa-miR-335-5p, hsa-miR-33a-3p, hsa-miR-3529-5p, hsa-miR-3613-3p, hsa-miR-3614-5p, hsa-miR-362-3p, hsa-miR-3664-3p, hsa-miR-3678-3p, hsa-miR-3681-3p, hsa-miR-3688-5p, hsa-miR-3691-5p, hsa-miR-371b-5p, hsa-miR-373-5p, hsa-miR-379-5p, hsa-miR-3909, hsa-miR-3915, hsa-miR-3916, hsa-miR-3924, hsa-miR-3928-3p, hsa-miR-3941,
hsa-miR-3978, hsa-miR-424-5p, hsa-miR-4252, hsa-miR-4263, hsa-miR-4276, hsa-miR-4280, hsa-miR-4287, hsa-miR-4306, hsa-miR-432-3p, hsa-miR-4324, hsa-miR-4428, hsa-miR-4451, hsa-miR-4469, hsa-miR-4476, hsa-miR-4496, hsa-miR-4518, hsa-miR-4520-3p, hsa-miR-4524a-3p, hsa-miR-4524a-5p, hsa-miR-4524b-5p, hsa-miR-4533, hsa-miR-4534, hsa-miR-4536-5p, hsa-miR-4635, hsa-miR-4638-3p,
hsa-miR-4644, hsa-miR-4650-3p, hsa-miR-4654, hsa-miR-4670-3p, hsa-miR-4683, hsa-miR-4685-3p, hsa-miR-4708-5p, hsa-miR-4713-5p, hsa-miR-4738-3p, hsa-miR-4755-5p, hsa-miR-4758-3p, hsa-miR-4768-5p, hsa-miR-4769-5p, hsa-miR-4770, hsa-miR-4803, hsa-miR-485-3p, hsa-miR-497-5p, hsa-miR-5000-5p, hsa-miR-5006-3p, hsa-miR-5007-3p, hsa-miR-500b-3p, hsa-miR-5011-5p, hsa-miR-503-5p, hsa-miR-508-5p, hsa-miR-5088-3p,
hsa-miR-5196-3p, hsa-miR-520a-5p, hsa-miR-525-5p, hsa-miR-539-3p, hsa-miR-539-5p, hsa-miR-541-3p, hsa-miR-542-5p, hsa-miR-545-3p, hsa-miR-545-5p, hsa-miR-548c-3p, hsa-miR-548o-3p, hsa-miR-5583-5p, hsa-miR-5584-3p, hsa-miR-567, hsa-miR-5693, hsa-miR-5699-5p, hsa-miR-570-3p, hsa-miR-576-3p, hsa-miR-576-5p, hsa-miR-587, hsa-miR-603, hsa-miR-6072, hsa-miR-6073, hsa-miR-6088, hsa-miR-616-5p,
hsa-miR-623, hsa-miR-629-3p, hsa-miR-646, hsa-miR-6501-3p, hsa-miR-6505-5p, hsa-miR-6507-3p, hsa-miR-6515-3p, hsa-miR-654-5p, hsa-miR-660-5p, hsa-miR-664a-3p, hsa-miR-670-3p, hsa-miR-6719-3p, hsa-miR-6730-3p, hsa-miR-6757-3p, hsa-miR-6769a-5p, hsa-miR-6769b-5p, hsa-miR-6777-5p, hsa-miR-6817-3p, hsa-miR-6833-3p, hsa-miR-6836-3p, hsa-miR-6838-5p, hsa-miR-6847-5p, hsa-miR-6852-3p, hsa-miR-6853-3p, hsa-miR-6859-5p,
hsa-miR-6867-3p, hsa-miR-6873-3p, hsa-miR-6876-5p, hsa-miR-6881-3p, hsa-miR-6888-5p, hsa-miR-6889-5p, hsa-miR-6891-3p, hsa-miR-7110-3p, hsa-miR-7113-3p, hsa-miR-7150, hsa-miR-759, hsa-miR-7852-3p, hsa-miR-7977, hsa-miR-8064, hsa-miR-8082, hsa-miR-8485, hsa-miR-875-3p, hsa-miR-877-3p, hsa-miR-877-5p, hsa-miR-888-3p, hsa-miR-888-5p, hsa-miR-891a-3p, hsa-miR-92a-2-5p, hsa-miR-93-3p, hsa-miR-942-5p
